# Orofaciodigital Syndromes

Organism: Homo sapiens
Source: DisGeNET, all sources
Class: Disease or Syndrome

Score 0.3 or more (6):
- OFD1 (OFD1 centriole and centriolar satellite protein)
- TMEM107 (transmembrane protein 107)
- C2CD3 (C2 domain containing 3 centriole elongation regulator)
- DDX59 (DEAD-box helicase 59)
- SCLT1 (sodium channel and clathrin linker 1)
- FAM149B1 (family with sequence similarity 149 member B1)

Score 0.1 to 0.3 (2):
RAB18, TBC1D20

Score below 0.1, mostly text-mined (11):
GLI3, GYS2, PCBD1, KIAA0753, SDCCAG8, IFT57, CPLANE1, TMEM231, TCTN1, CEP20, HFM1

UMLS: C0029294
